Structure: V1R.p
Species: Caenorhabditis elegans
Database: Alliance of Genome Resources curated wild-type expression
Description: post-embryonic cell of pedigree V1R.p
Identifier: WBbt:0007397
Parent terms: is a post-embryonic cell

Genes expressed here (3):
- elt-1 (GATA-type domain-containing protein;Transcription factor elt-1): (L2 larva Ce, RNA in situ) PMID:29108019
- mcm-4 (DNA replication licensing factor mcm-4): (Nematoda Life Stage, immunohistochemistry) PMID:21146520
- egl-18 (Putative transcription factor egl-18): (L3 larva Ce, RNA in situ) PMID:29108019
